Gene list: Ganglioside GT1b (d18:1/22:1(13Z))
Species: Homo sapiens
Database: Harmonizome dataset HMDB Metabolites of Enzymes
Link: http://www.hmdb.ca/metabolites/HMDB11985
Set type: metabolite
Association: protein-metabolite associations by manual literature curation
Measurement: association by literature curation

Genes (39):
PIGQ PLEKHA8P1 CD1A GM2A PIGM PLEKHA8 PIGW B3GALT5 GBGT1 PIGF PIGG PIGC GLTPD2 PIGV PIGK PIGT CD1E GLTP CPTP B3GNT5 PIGX PIGZ LBP PIGO PIGA
PIGB GBA2 CD1B PIGY NPC2 PIGS CD1D PIGN GPAA1 PIGP PIGH CD1C PIGL PIGU
